# LINC01005

Organism: Homo sapiens
Source: Enrichr library lncHUB lncRNA Co-Expression
Set type: genes whose expression correlates most with the named gene across public RNA-seq samples
Resource: https://amp.pharm.mssm.edu/lnchub/

Genes (100):
- OASL (2'-5'-oligoadenylate synthetase like)
- CENPX (centromere protein X)
- MSRB1 (methionine sulfoxide reductase B1)
- PSMC3 (proteasome 26S subunit, ATPase 3)
- PRAMEF10 (PRAME family member 10)
- FBXO6 (F-box protein 6)
- TACO1 (translational activator of cytochrome c oxidase I)
- KRT6B (keratin 6B)
- FMO3 (flavin containing dimethylaniline monoxygenase 3)
- WDR53 (WD repeat domain 53)
- MTFR1 (mitochondrial fission regulator 1)
- TMEM45A (transmembrane protein 45A)
- KRT16 (keratin 16)
- RTP3 (receptor transporter protein 3)
- C2 (complement C2)
- GBP7 (guanylate binding protein 7)
- TTC39C (tetratricopeptide repeat domain 39C)
- CDH3 (cadherin 3)
- MEAK7 (MTOR associated protein MEAK7)
- SACK1A (scaffolding CK1 anchoring protein A)
- ADK (adenosine kinase)
- TXNDC9 (thioredoxin domain containing 9)
- APOH (apolipoprotein H)
- FERD3L (Fer3 like bHLH transcription factor)
- PSMA3 (proteasome 20S subunit alpha 3)
- TOMM40L (translocase of outer mitochondrial membrane 40 like)
- GSDMC (gasdermin C)
- PSMC2 (proteasome 26S subunit, ATPase 2)
- IKBKG (inhibitor of nuclear factor kappa B kinase regulatory subunit gamma)
- PSMA5 (proteasome 20S subunit alpha 5)
- KRT14 (keratin 14)
- SLC38A3 (solute carrier family 38 member 3)
- NIPAL4 (NIPA like domain containing 4)
- KRT6C (keratin 6C)
- HNRNPCL1 (heterogeneous nuclear ribonucleoprotein C like 1)
- F13B (coagulation factor XIII B chain)
- USP41P (ubiquitin specific peptidase 41, pseudogene)
- RHOD (ras homolog family member D)
- XAGE5 (X antigen family member 5)
- PPIAL4E (peptidylprolyl isomerase A like 4E)
- GNA15 (G protein subunit alpha 15)
- NR1I3 (nuclear receptor subfamily 1 group I member 3)
- KRT17 (keratin 17)
- FRRS1 (ferric chelate reductase 1)
- PPIAL4D (peptidylprolyl isomerase A like 4D)
- SPANXN5 (SPANX family member N5)
- ADGRF4 (adhesion G protein-coupled receptor F4)
- TFR2 (transferrin receptor 2)
- KRT6A (keratin 6A)
- PPIAL4F (peptidylprolyl isomerase A like 4F)
- BRMS1 (BRMS1 transcriptional repressor and anoikis regulator)
- SLC50A1 (solute carrier family 50 member 1)
- SFN (stratifin)
- ULBP2 (UL16 binding protein 2)
- ABCG8 (ATP binding cassette subfamily G member 8)
- MYO1B (myosin IB)
- LRRC42 (leucine rich repeat containing 42)
- LBP (lipopolysaccharide binding protein)
- PPIAL4A (peptidylprolyl isomerase A like 4A)
- IFIH1 (interferon induced with helicase C domain 1)
- SERPIND1 (serpin family D member 1)
- SLC2A1 (solute carrier family 2 member 1)
- TM4SF19-DYNLT2B (TM4SF19-DYNLT2B readthrough (NMD candidate))
- KYNU (kynureninase)
- IFI35 (interferon induced protein 35)
- PAQR9 (progestin and adipoQ receptor family member 9)
- SDC1 (syndecan 1)
- TXNDC17 (thioredoxin domain containing 17)
- PARP12 (poly(ADP-ribose) polymerase family member 12)
- AGXT (alanine--glyoxylate aminotransferase)
- GJB2 (gap junction protein beta 2)
- SACK1G (scaffolding CK1 anchoring protein G)
- PSMA6 (proteasome 20S subunit alpha 6)
- TYMP (thymidine phosphorylase)
- EDARADD (EDAR associated via death domain)
- KRT75 (keratin 75)
- GJB6 (gap junction protein beta 6)
- IFI44 (interferon induced protein 44)
- PANX1 (pannexin 1)
- ITIH1 (inter-alpha-trypsin inhibitor heavy chain 1)
- EIF2B3 (eukaryotic translation initiation factor 2B subunit gamma)
- ARPC5L (actin related protein 2/3 complex subunit 5 like)
- GJB5 (gap junction protein beta 5)
- AFMID (arylformamidase)
- MED8 (mediator complex subunit 8)
- F2 (coagulation factor II, thrombin)
- CLCA2 (chloride channel accessory 2)
- RPS6KB2 (ribosomal protein S6 kinase B2)
- SRPRB (SRP receptor subunit beta)
- HTATIP2 (HIV-1 Tat interactive protein 2)
- EFNA1 (ephrin A1)
- LRG1 (leucine rich alpha-2-glycoprotein 1)
- PERP (p53 apoptosis effector related to PMP22)
- TUBA4A (tubulin alpha 4a)
- TF (transferrin)
- PSMD14 (proteasome 26S subunit, non-ATPase 14)
- SLC9B1 (solute carrier family 9 member B1)
- CSNK1A1L (casein kinase 1 alpha 1 like)
- S100A9 (S100 calcium binding protein A9)
- MCTS1 (MCTS1 re-initiation and release factor)
